Organism: Homo sapiens
Source: HGNC gene groups

Members (8):
GIMAP1, GIMAP2, GIMAP3P, GIMAP4, GIMAP5, GIMAP6, GIMAP7, GIMAP8

Gene group: GTPases, IMAP (GIMAP)
References: PMID:23454188, PMID:17196432, PMID:15474311.
Identifier: HGNC group 580
Parent terms: subgroup of GTPases
